KRT19 (Homo sapiens): relations recorded in MSigDB transcription factor motif sets

KRT19 has its expression controlled by BACH1; JUN; MYOD1; REPIN1; SP1; TCF3.